Golgi to plasma membrane transport
Danio rerio, Gene Ontology annotations

The directed movement of substances from the Golgi to the plasma membrane in transport vesicles that move from the trans-Golgi network to the plasma membrane. Golgi to plasma membrane transport precedes exocytosis.

Identifier: GO:0006893
Synonyms: Golgi to plasma membrane vesicle-mediated transport
Parent terms: is a post-Golgi vesicle-mediated transport; is a vesicle-mediated transport to the plasma membrane
Child terms with annotated genes: Golgi to plasma membrane protein transport (9); trans-Golgi to periciliary membrane compartment transport (1)
Aspect: biological process
Evidence codes: IBA biological aspect of ancestor; IEA electronic annotation

Genes annotated directly (3):
- exoc6b (exocyst complex component 6B): involved in, IEA
- exoc6 (exocyst complex component 6): involved in, IEA
- exoc4 (exocyst complex component 4): involved in, IEA

Genes annotated directly: involved in, IBA (9):
- arfgef2 (ARF guanine nucleotide exchange factor 2)
- ccdc93 (CCC complex scaffolding subunit CCDC93)
- exoc1 (exocyst complex component 1)
- gga1 (golgi associated, gamma adaptin ear containing, ARF binding protein 1)
- gga3b (golgi associated, gamma adaptin ear containing, ARF binding protein 3b)
- llgl1 (LLGL scribble cell polarity complex component 1)
- llgl2 (LLGL scribble cell polarity complex component 2)
- stxbp5a (syntaxin binding protein 5a (tomosyn))
- stxbp5l (syntaxin binding protein 5L)

Further genes annotated to more specific terms (10):
blzf1 arfrp1 sys1 vamp7 cep19 phaf1 rab34b golph3b nsfa prepl
